Organism: Homo sapiens
Source: ChEA3 tissue library, lung
Content: genes co-expressed with the factor in samples of this tissue

Co-expressed genes (300):
MSH5, NRDE2, FAM161A, LRCH3, HINFP, CCDC150, MPV17L, RNFT2, EML6, TRIM52, ZNF431, MORN1, CATSPER2, SPRYD4, L3MBTL1, SLC60A2, UBXN2A, RDH13, ZNF283, ZFP14, C2orf81, FAM227A, ARL10, ORC6, MTO1,
LHFPL5, CEP43, PPP1R3E, NOM1, DISP2, ZNF674, LINC00680, SLC2A11, NEU3, ZNF793, LTO1, CIMIP5, SFXN5, RBM28, MAPKAPK5, AGO3, ZNF7, PCDH11Y, CATSPERG, XRCC2, YAF2, LRRC57, ZNF169, DUSP28, RP11-586D19.1,
ZNF726, RPAIN, ZNF529, EP400P1, GRAMD4P3, GK5, HERC2P9, NANOG, PIGL, ZNF8, NFATC2IP, ELMOD3, NIBAN3, TAS2R4, ZNF506, AC004813.1, KCNG4, RNF115, ABHD1, FOXL2NB, PDE6A, AC024560.3, KHDC1, CA5A, CTD-2206N4.4,
WDPCP, DRC8, PSMG4, ZCCHC8, HELB, OPRD1, ATP6V0A2, OSGEP, TCF23, LINC02210, DNAH14, ABRAXAS1, METTL2B, ZNF788P, SCAND2P, RP11-226E21.4, C2CD3, RP11-597D13.7, POLR2J3, ARHGAP42P4, STAG3L5P, LRIG2, MYO15A, COX18, SLC35E3,
RP11-231P20.2, NPHP3, ZNF37BP, RP11-504P24.3, GTPBP10, ZNF445, MPLKIP, PAAF1, COL20A1, AP000347.2, SCN11A, DDX55, SLC25A45, CEP135, PKD1L2, CRYBB2P1, CYP1A2, RAD51D, ZNG1F, DCDC1, RP11-209M4.1, DNAJC24, ABI2, GPALPP1, ZNF594,
TMEM116, C15orf40, ZBTB3, ORAI2, KCNB1, RP11-111M22.2, BCAS3, WDR73, TRIM73, TBCK, CHRNA7, ZNF568, HCAR1, GVQW1, CYB5R5, PPP5D1P, ZNF713, SFXN2, SLC51A, CTC-281F24.3, SPATA33, METTL21A, GEMIN6, CHEK2, ZNF273,
METTL8, C19orf25, ASPA, SERPINA10, ZNF611, IRGQ, RP11-382D8.5, MYT1L, ZNF562, ZNF425, TYW5, SCART1, CMSS1, FBXL20, CEP89, PTCD2, CTD-2554C21.2, PRSS27, ZNF280D, ZNF347, TTPAL, C2orf92, ZNF621, ZNF677, KATNAL2,
CCDC30, AP5S1, ZNF844, RILPL1, GTF2IP20, BDH1, ZNF544, ZNF670-ZNF695, RP11-820K3.3, TBC1D32, ZNF234, ZNF843, OLA1P2, TMPRSS11BNL, ZNF519, SZT2, XKR5, ZNF587, RPS6KA5, VWC2, SMAD2, ZC3H12B, OPHN1, INPP5B, ZNF667,
CLEC3A, A1BG, RP11-15J10.8, MBD5, DDX51, ING5, ARSG, CYSLTR1, GATD1, ZNF665, SPDYE3, UGGT2, SLC25A16, SCAI, ZNF850, LRRD1, MDM4, RP3-499B10.3, PCNX4, SLITRK5, YWHAQP5, C12orf76, NOPCHAP1, HEMK1, RP11-58E21.1,
ANKLE1, WDR59, GFOD2, ACBD7, VPS13B, ZNF891, PACRGL, CACNG8, CCDC122, ATP9B, ZNF99, MMS22L, RP11-307A17.2, CDC20B, UBN2, CDK10, CCDC144A, CCDC57, PCDHA9, THAP6, HYKK, RP5-1000K24.2, ZNF26, DBF4B, DHODH,
KCNA7, EFCAB6, RPAP2, ZFP82, STX1B, INTU, PCSK7, ART3, MYO18A, FAM241A, ZNF382, MAST1, POLR2J2, TPH2, RP1-274L7.4, RGMA, ACSF3, FTO, G6PC1, NDUFA9, DMAC2L, CFL1P1, FAM133B, VPS53, SVOP,
KPNA5, ZNF813, AC016712.1, ACOT11, KIR3DX1, ORC4, GPR179, UTP6, ZBTB8B, ZNF208, FSIP2, PMS2P3, C9orf85, BNIP3P28, SLC35A3, CARF, SLC9A4, RNF207, SHPRH, RP11-455G16.1, CENATAC, MORC4, GYG2P1, PGBD2, DELEC1

Transcription factor: ZNF789 (zinc finger protein 789)
